Organism: Caenorhabditis elegans
Source: Gene Ontology annotations
Aspect: cellular component
Evidence codes: IEA electronic annotation

Genes annotated directly (1):
- prk-1 (Serine/threonine-protein kinase 1): located in, IEA

GO term: host cell cytoplasm
The cytoplasm of a host cell.
Identifier: GO:0030430
Parent terms: is a host intracellular part
